Organism: Gallus gallus
Source: Gene Ontology annotations
Aspect: molecular function
Evidence codes: IBA biological aspect of ancestor; IEA electronic annotation

Genes annotated directly (8):
- ERBB4: enables, IEA
- LHFPL4 (LHFPL tetraspan subfamily member 4): enables, IBA; IEA
- PPP2CA (protein phosphatase 2 catalytic subunit alpha): enables, IEA
- JAKMIP1 (janus kinase and microtubule interacting protein 1): enables, IBA; IEA
- TRAK2 (trafficking kinesin protein 2): enables, IBA
- AKAP5 (A-kinase anchoring protein 5): enables, IBA
- TRAK1 (trafficking kinesin protein 1): enables, IBA
- PLCL2 (phospholipase C like 2): enables, IEA

GO term: GABA receptor binding
Binding to a gamma-aminobutyric acid (GABA, 4-aminobutyrate) receptor.
Identifier: GO:0050811
Synonyms: 4-aminobutanoate receptor binding; 4-aminobutyrate receptor binding; gamma-aminobutyric acid receptor binding
Parent terms: is a signaling receptor binding
